GO term: ferroxidase activity
Species: Xenopus tropicalis
Database: Gene Ontology annotations
Description: Catalysis of the reaction: 4 Fe2+ + 4 H+ + O2 = 4 Fe3+ + 2 H2O.
Identifier: GO:0004322
Parent terms: is a oxidoreductase activity, acting on metal ions, oxygen as acceptor
Aspect: molecular function
Evidence codes: IBA biological aspect of ancestor; IEA electronic annotation

Genes annotated directly (1):
- hephl1 (hephaestin like 1): enables, IEA; IBA

Genes annotated directly: enables, IEA (4):
fthi, fxn, fth1, cp
